neuron maturation (GO:0042551)
Homo sapiens, miEAA, GO Annotations indirect mature

microRNAs (106):
hsa-miR-1237-3p, hsa-miR-124-3p, hsa-miR-1248, hsa-miR-1265, hsa-miR-1343-5p, hsa-miR-139-3p, hsa-miR-152-3p, hsa-miR-185-5p, hsa-miR-190a-3p, hsa-miR-192-5p, hsa-miR-205-3p, hsa-miR-205-5p, hsa-miR-208a-5p, hsa-miR-208b-5p, hsa-miR-2113, hsa-miR-2116-3p, hsa-miR-215-5p, hsa-miR-218-5p, hsa-miR-2278, hsa-miR-298, hsa-miR-299-3p, hsa-miR-29b-3p, hsa-miR-3064-5p, hsa-miR-30a-5p, hsa-miR-30b-5p,
hsa-miR-30c-5p, hsa-miR-30d-5p, hsa-miR-30e-5p, hsa-miR-3150a-3p, hsa-miR-3151-5p, hsa-miR-3160-5p, hsa-miR-3167, hsa-miR-3175, hsa-miR-329-3p, hsa-miR-335-5p, hsa-miR-34a-5p, hsa-miR-3617-5p, hsa-miR-362-3p, hsa-miR-3667-3p, hsa-miR-3679-3p, hsa-miR-3685, hsa-miR-384, hsa-miR-3941, hsa-miR-3942-3p, hsa-miR-4268, hsa-miR-4287, hsa-miR-4306, hsa-miR-431-5p, hsa-miR-432-3p, hsa-miR-4447,
hsa-miR-4448, hsa-miR-4472, hsa-miR-4495, hsa-miR-449b-3p, hsa-miR-4524a-3p, hsa-miR-4524b-3p, hsa-miR-4644, hsa-miR-4685-3p, hsa-miR-4735-5p, hsa-miR-4742-3p, hsa-miR-4764-5p, hsa-miR-4789-3p, hsa-miR-4789-5p, hsa-miR-491-5p, hsa-miR-5004-3p, hsa-miR-5011-5p, hsa-miR-502-3p, hsa-miR-503-5p, hsa-miR-511-5p, hsa-miR-5195-5p, hsa-miR-551b-5p, hsa-miR-561-5p, hsa-miR-568, hsa-miR-5692a, hsa-miR-570-3p,
hsa-miR-603, hsa-miR-604, hsa-miR-636, hsa-miR-641, hsa-miR-647, hsa-miR-6504-5p, hsa-miR-6731-5p, hsa-miR-6734-3p, hsa-miR-6742-5p, hsa-miR-6757-3p, hsa-miR-6761-5p, hsa-miR-6762-3p, hsa-miR-6763-5p, hsa-miR-6772-3p, hsa-miR-6793-3p, hsa-miR-6796-5p, hsa-miR-6825-5p, hsa-miR-6830-5p, hsa-miR-6867-3p, hsa-miR-6868-3p, hsa-miR-6881-5p, hsa-miR-6888-5p, hsa-miR-7113-3p, hsa-miR-7844-5p, hsa-miR-7850-5p,
hsa-miR-8085, hsa-miR-8485, hsa-miR-873-3p, hsa-miR-9-3p, hsa-miR-922, hsa-miR-939-5p
